microRNA set: PTCD3
Species: Homo sapiens
Database: miEAA, NPInter mature

microRNAs (26):
hsa-miR-135b-3p, hsa-miR-522-3p, hsa-miR-487a-3p, hsa-miR-154-3p, hsa-miR-194-5p, hsa-miR-411-3p, hsa-miR-379-3p, hsa-miR-224-3p, hsa-miR-335-3p, hsa-miR-135a-5p, hsa-miR-361-3p, hsa-miR-802, hsa-miR-410-3p, hsa-miR-1237-3p, hsa-miR-128-3p, hsa-miR-649, hsa-miR-26a-2-3p, hsa-miR-144-3p, hsa-miR-126-3p, hsa-miR-140-3p, hsa-miR-218-1-3p, hsa-miR-1226-3p, hsa-miR-26a-1-3p, hsa-miR-1909-3p, hsa-miR-9-3p,
hsa-miR-605-5p
